Organism: Homo sapiens
Source: Probes & Drugs

Targets (5):
- EPHX2 (epoxide hydrolase 2): biochemical pActivity 5.82
- FTL (ferritin light chain): biochemical pActivity 5.1
- PTPN11 (protein tyrosine phosphatase non-receptor type 11): biochemical pActivity 5.35
- RAB9A (RAB9A, member RAS oncogene family): biochemical pActivity 5.45
- TSHR (thyroid stimulating hormone receptor): biochemical pActivity 4.75

Compound: PD216885
